translational frameshifting
Homo sapiens, Gene Ontology annotations

A mechanism whereby different proteins may result from a single mRNA molecule, due to a change in the parsing of three nucleotides per codon relative to an initiating AUG codon.

Identifier: GO:0006452
Parent terms: is a translational elongation
Aspect: biological process
Evidence codes: IEA electronic annotation

Complexes and other annotated entities (5):
- novel transcript: involved in, IEA
- non-protein coding lnc-RBPMS2-1:4: involved in, IEA
- non-protein coding lnc-RBPMS2-1:2: involved in, IEA
- non-protein coding lnc-RBPMS2-1:3: involved in, IEA
- non-protein coding lnc-RBPMS2-1:1: involved in, IEA
